Set: ectasia
Species: Homo sapiens
Database: Harmonizome dataset GeneRIF Biological Term Annotations
Set type: biological term
Association: gene-biological term associations from literature-supported statements describing functions of genes
Measurement: association by literature curation

Genes (20):
- ADIPOQ (adiponectin, C1Q and collagen domain containing)
- CTSK (cathepsin K)
- CTSL (cathepsin L)
- HLA-DQB1 (major histocompatibility complex, class II, DQ beta 1)
- HLA-DRB1 (major histocompatibility complex, class II, DR beta 1)
- IL2 (interleukin 2)
- IL4 (interleukin 4)
- IL6 (interleukin 6)
- ITGAM (integrin subunit alpha M)
- MMP3 (matrix metallopeptidase 3)
- MMP9 (matrix metallopeptidase 9)
- NOS3 (nitric oxide synthase 3)
- OGG1 (8-oxoguanine DNA glycosylase)
- OLR1 (oxidized low density lipoprotein receptor 1)
- PF4 (platelet factor 4)
- PPBPP1 (pro-platelet basic protein pseudogene 1)
- PTPRC (protein tyrosine phosphatase receptor type C)
- SELP (selectin P)
- SERPINE1 (serpin family E member 1)
- TNF (tumor necrosis factor)
